Gene set: livertf
Species: Homo sapiens
Database: Enrichr library Enrichr Users Contributed Lists 2020
Set type: gene lists contributed by users
Resource: https://maayanlab.cloud/Enrichr

Genes (244):
ACKR5, ACSL4, ADGRG7, ADGRL2, ADH1A, ADH1B, ADH1C, ADRA1A, AKR1B10, AKR1B15, AKR1D1, ALDOB, ANLN, ANXA8, ANXA8L1, APOF, ATP6V0D2, B3GNT5, BBOX1, BEX1, BEX2, BIRC5, BMP10, BMP5, BUB1,
C7, C9, CAMK2B, CAP2, CASR, CCNB1, CCNB2, CD1D, CD209, CD5L, CDA, CDC25C, CDH13, CDK1, CDKN3, CELSR3, CEMIP, CENPE, CENPF, CENPI, CENPL, CEP55, CFP, CFTR, CGREF1,
CHRM3, CLDN10, CLEC12A, CLGN, CNKSR1, COCH, COL15A1, COL25A1, COLEC10, CRHBP, CXCL12, CXCL14, CYP1A2, CYP26A1, CYP2A13, CYP2A6, CYP2A7, CYP2B6, CYP2E1, CYP39A1, CYP4A11, CYP4A22, DACH1, DCAF4, DCAF4L1,
DCAF4L2, DCN, DLGAP5, DMRTC1, DMRTC1B, DNAJC6, DNASE1L3, DPT, ECM1, EPCAM, EPO, ESM1, ESR1, ESRRG, EXO1, EXPH5, F9, FCN1, FCN2, FES, FGFR2, FOSB, G6PD, GABRB3, GHR,
GJC1, GLS2, GNAO1, GPC3, GPM6A, GTSE1, GYS2, HAL, HAVCR1, HGF, HGFAC, HHIP, HMMR, HOXD4, HPD, HPGD, IDO2, IGF2BP3, IGHA1, IGHA2, IGHM, IL13RA2, ITGB8, JCHAIN, KBTBD11,
KCND3, KIF14, KIF2C, KIF4A, KIF4B, KNL1, KRT19, KRT7, LCAT, LCN2, LECT2, LHX2, LPL, LUM, LY6E, MAGEA1, MAGEA10, MAGEA11, MAGEA12, MAGEA2, MAGEA2B, MAGEA3, MAGEA4, MAGEA6, MAGEA8,
MAGEA9, MAGEA9B, MAGEC2, MARCO, MELK, MFAP4, MKI67, MMP12, MT1X, MT2A, MTBP, MUC6, NAT1, NAT2, NCAPH, NEK2, NPTX2, NPY1R, NQO1, NRG1, OLFML2A, PAMR1, PBX1, PEG3, PLK4,
PLXDC1, PROM1, PROM2, PROZ, PRSS8, PTTG1, PTTG2, PTTG3P, RAB25, RALYL, RANBP3L, RDH16, REG3A, REG3G, RGS13, ROBO1, RRM2, SFRP1, SFRP5, SH3YL1, SHBG, SKA1, SLC10A1, SLC22A1, SLC35F6,
SLC44A5, SLC5A1, SLC7A11, SLCO1B1, SLCO1B3, SLCO1B7, SPC25, SPINK1, SPINT2, SPP1, SPP2, SRD5A2, SRPX, SSUH2, SSX1, SSX2, SSX2B, SSX3, SSX4, SSX4B, SSX5, SSX6P, SSX7, SSX8P, SSX9P,
STBD1, STC2, SULT1C2, SYT9, TACSTD2, TFAP2C, THRSP, TMEM74, TNFSF11, TOP2A, TREH, TRIM16, TRIM16L, TRIP13, TRPC6, TTK, VIPR1, WNT11, ZG16
